# CLIOXANIDE

Organism: Homo sapiens
Source: Probes & Drugs

Targets (4):
- POLB (DNA polymerase beta): biochemical pActivity 4.05
- RORC (RAR related orphan receptor C): biochemical pActivity 4.65
- SKA: biochemical pActivity 6.41
- NLRP3 (NLR family pyrin domain containing 3): biochemical pActivity 5.94
